Gene list: Mallory-Weiss syndrome
Species: Homo sapiens
Database: Enrichr library Rare Diseases AutoRIF ARCHS4 Predictions
Set type: genes associated with a disease
Resource: https://amp.pharm.mssm.edu/geneshot/

Genes (200):
PTTG1IP, COL1A2, CLIC4, EMILIN1, BCL2L2, OSMR, CRIM1, SORBS3, FN1, IL6ST, CALU, NOTCH2, SERPINH1, FKBP9, PLOD1, EXT2, TMEM63B, DDR2, PMP22, EFEMP2, LASP1, ATRN, CTIF, VASN, CAVIN1,
COL16A1, GAS6, TFE3, H6PD, DKK3, EHD2, LAMB1, MMP2, ITGA1, CHPF2, NBR1, SLC12A4, KIRREL1, FNDC3B, LRP1, ACTN1, COPG1, COL5A1, MRC2, RRBP1, ITGB5, JCAD, PTPRM, LAMA2, FSTL1,
PXDN, ZCCHC24, TGFBR2, COL1A1, FKBP10, KLF9, NDEL1, RCN3, MYH9, LTBP2, HEG1, TNS1, NFE2L1, KIF13A, CD81, CAPN2, LOX, TAOK2, SDF4, RAB11FIP5, EPAS1, CDC42BPB, NTN4, LAMC1, PICALM,
NOMO1, LRP10, LAMB2, OPTN, MYOF, SPTBN1, SLC39A7, ISY1-RAB43, SLC39A13, SH3RF3, LAMP1, MXRA7, BOK, COL5A2, TSPAN9, PRNP, NUCB1, NID1, SNX33, CKAP4, ANO6, CNOT12, EVC, CALD1, NOMO2,
PXDC1, ZDHHC5, MYL9, FRMD6, TBC1D2B, CDH11, PACSIN2, COL3A1, ANGPTL2, NACC2, TLN1, SASH1, GPC1, HDLBP, SLC20A2, ITGB1, COPZ2, SNX18, RAB5B, FAM114A1, IGFBP7, KIF1C, ADD1, TRAM2, IL13RA1,
COL4A2, COL15A1, LGALS1, ZBTB47, GLUD1, TAGLN, ADAMTS2, SPTAN1, CTDSP2, GNS, AOX1, SNX9, C1S, SEC61A1, TECPR2, MYLK, CHPF, ATP2B4, TIMP2, TPM4, TMBIM1, GASK1B, IRAG1, LMO7, GPR107,
EXT1, ITGAV, FBN1, IGF2R, SH3PXD2A, GNG12, COL6A3, TGOLN2, PRKACA, PRRX1, ARHGEF11, ECE1, MICAL2, NDST1, MMP14, SURF4, CD248, HTRA1, KDELR2, CCDC80, MXRA8, CYB5R3, TOM1L2, LOXL2, CRTAP,
RHOQ, LPAR1, FBLN5, LAMA4, C6orf89, CTNNA1, PDGFRB, COL12A1, DENND5A, COL6A2, NEK7, PCOLCE, TMEM127, LTBP1, ABLIM3, APLP2, ADGRA2, CLMP, MAP4, ADAM9, CDC50A, MYO1C, C1R, CTHRC1, COL6A1
